broad specificity oxidative DNA demethylase activity
Homo sapiens, Gene Ontology annotations

Catalysis of the reaction: a methylated nucleobase within DNA + 2-oxoglutarate + O2 = a nucleobase within DNA + formaldehyde + succinate + CO2. Catalyzes oxidative demethylation of the DNA base lesions N1- methyladenine, N3-methylcytosine, N1-methylguanine, and N3- methylthymine. Can also act of RNA.

Identifier: GO:0035516
Synonyms: 2-oxoglutarate-dependent DNA demethylase
Parent terms: is a 2-oxoglutarate-dependent dioxygenase activity; is a DNA demethylase activity
Aspect: molecular function
Evidence codes: EXP inferred from experiment; IBA biological aspect of ancestor; IDA direct assay; IEA electronic annotation; IMP mutant phenotype; ISS sequence or structural similarity

Genes annotated directly (5):
- ALKBH4 (alkB homolog 4, lysine demethylase): enables, ISS; IEA
- ALKBH3 (alkB homolog 3, alpha-ketoglutarate dependent dioxygenase): enables, IDA PMID:12486230; IDA PMID:16174769; IDA PMID:16858410; IDA PMID:20714506; 2 more
- FTO (FTO alpha-ketoglutarate dependent dioxygenase): enables, IDA PMID:18775698; IDA PMID:20376003; IEA; IBA
- ALKBH2 (alkB homolog 2, alpha-ketoglutarate dependent dioxygenase): enables, IDA PMID:12486230; IDA PMID:16174769; IDA PMID:18432238; IDA PMID:20714506; 3 more
- ALKBH1 (alkB homolog 1, histone H2A dioxygenase): enables, IDA PMID:18603530; IDA PMID:30017583; IDA PMID:30392959; IEA; 1 more
